Organism: Candida albicans SC5314
Source: Candida Genome Database phenotype annotations

Genes whose perturbation gives this phenotype (3):
- RIM101 (alkaline-responsive transcriptional regulator): null, homozygous diploid, classical genetics PMID:37888991
- RIM13 (Rim13p): null, homozygous diploid, classical genetics PMID:37888991
- RIM9 (Rim9p): null, homozygous diploid, classical genetics PMID:37888991

Phenotype: resistance to chemicals: increased (peptide antibiotic)
Parent terms: is a resistance to chemicals: increased
